INPPL1 (Homo sapiens): relations recorded in curated interaction databases

INPPL1 interacts with ABI1 (IntAct) [PMID 20598684]; ABL1 (BioGRID/HPRD) [PMID 10194451, 19380743]; ACACA (BioGRID) [PMID 19380743]; ACLY (BioGRID) [PMID 35271311]; ACOT12 (IntAct/BioGRID) [PMID 28514442, 33961781]; ACTN1 (BioGRID) [PMID 35271311]; ACTN4 (BioGRID) [PMID 35271311]; AFG3L2 (BioGRID) [PMID 33961781]; AHCY (BioGRID) [PMID 35271311]; AHNAK (BioGRID) [PMID 35271311]; AKR1B1 (BioGRID) [PMID 35271311]; AKR1B10 (BioGRID) [PMID 35271311]; AKR1C2 (BioGRID) [PMID 35271311]; ALDH1A1 (BioGRID) [PMID 35271311]; ALKBH3 (IntAct/BioGRID) [PMID 26186194, 28514442, 33961781]; AMPD2 (BioGRID) [PMID 22863883]; ANXA1 (BioGRID) [PMID 35271311]; AR (IntAct/BioGRID) [PMID 24728074]; ARAP2 (IntAct/BioGRID) [PMID 32203420]; ARAP3 (BioGRID) [PMID 17314030]; ARF4 (BioGRID) [PMID 35271311]; ARFGAP1 (IntAct/BioGRID) [PMID 28514442, 33961781]; ATG16L1 (BioGRID) [PMID 37689310]; ATP6V0D1 (IntAct/BioGRID) [PMID 28514442, 33961781]; BANF1 (BioGRID) [PMID 35271311].
INPPL1 interacts with BASP1 (BioGRID) [PMID 35271311]; BCAR1 (IntAct/BioGRID/HPRD) [PMID 11158326]; BCAS2 (BioGRID) [PMID 33961781]; BCR (BioGRID) [PMID 36736316]; BHMT2 (IntAct/BioGRID) [PMID 26186194, 28514442, 33961781]; BORCS6 (BioGRID) [PMID 34079125]; C1orf198 (BioGRID) [PMID 33961781]; CAMK2D (IntAct) [PMID 29426014]; CBL (IntAct/BioGRID/HPRD) [PMID 12504111, 15668240, 19380743, 19880507]; CCT3 (BioGRID) [PMID 19380743]; CD244 (IntAct) [PMID 24642916]; CD2AP (BioGRID) [PMID 17314030]; CD4 (IntAct/BioGRID) [PMID 21988832]; CDH1 (BioGRID) [PMID 25468996]; CDK16 (BioGRID) [PMID 33961781]; CFTR (IntAct) [PMID 36012204]; CIAO3 (IntAct/BioGRID) [PMID 28514442, 33961781]; CMIP (BioGRID) [PMID 33961781]; CRK (IntAct/BioGRID) [PMID 19380743]; CSF1R (BIND/HPRD) [PMID 15735664]; CUL4A (BioGRID) [PMID 36344496]; DCUN1D2 (BioGRID) [PMID 33961781]; DDR1 (IntAct) [PMID 22057045]; DDR2 (IntAct/BioGRID) [PMID 35384245]; DDX3X (BioGRID) [PMID 19380743].
INPPL1 interacts with DDX5 (BioGRID) [PMID 19380743]; DDX6 (BioGRID) [PMID 19380743]; DPYSL5 (IntAct/BioGRID) [PMID 28514442, 33961781]; DYDC2 (BioGRID) [PMID 33961781]; EEF1A1 (BioGRID) [PMID 19380743]; EEF1G (IntAct/BioGRID) [PMID 26186194, 28514442, 33961781]; EFNA1 (IntAct/DIP) [PMID 22244754]; EGFR (IntAct/BioGRID/HPRD) [PMID 11349134, 19713535, 19770167, 22973453, 31585087]; ENO1 (BioGRID) [PMID 35271311]; EPB41L1 (BioGRID) [PMID 22863883]; EPHA1 (IntAct/DIP) [PMID 22244754]; EPHA2 (IntAct/DIP) [PMID 22244754]; ERBB2 (BioGRID) [PMID 22973453]; ERBB3 (BioGRID) [PMID 22973453]; ERBB4 (BioGRID) [PMID 22973453]; ESR2 (BioGRID) [PMID 29509190]; FCGR2B (HPRD) [PMID 10789675]; FLNC (BioGRID/HPRD) [PMID 11739414]; GAB1 (IntAct/BioGRID) [PMID 24728074]; GCGR (BioGRID) [PMID 33961781]; GINS2 (BioGRID) [PMID 33961781]; GNB1 (IntAct) [PMID 31585087]; GRB2 (IntAct/BioGRID) [PMID 19380743, 21706016]; GSK3A (BioGRID) [PMID 36779422]; GSK3B (BioGRID) [PMID 36779422].
INPPL1 interacts with GSTP1 (BioGRID) [PMID 35271311]; GTF2A1 (IntAct/BioGRID) [PMID 26186194, 28514442, 33961781]; GTF2H2 (IntAct) [PMID 31585087]; GTF2I (BioGRID) [PMID 19380743]; HID1 (IntAct/BioGRID) [PMID 20368287]; HNRNPC (BioGRID) [PMID 35271311]; HNRNPH1 (BioGRID) [PMID 26760575]; HNRNPU (BioGRID) [PMID 19380743]; HPCA (IntAct) [PMID 31585087]; HSP90AB1 (BioGRID) [PMID 19380743]; HSPA1A (BioGRID) [PMID 19380743]; HSPA1B (BioGRID) [PMID 19380743]; HSPA1L (BioGRID) [PMID 19380743]; HSPA5 (BioGRID) [PMID 19380743]; HSPA6 (BioGRID) [PMID 19380743]; HSPA7 (BioGRID) [PMID 19380743]; HSPA8 (BioGRID) [PMID 19380743]; HSPA9 (BioGRID) [PMID 19380743]; IL1F10 (BioGRID) [PMID 33961781]; INPP5D (BioGRID) [PMID 19380743]; INSR (BioGRID) [PMID 12504111, 17620296]; INSYN1 (BioGRID) [PMID 33961781]; IQGAP1 (BioGRID) [PMID 19380743]; ITGA4 (BioGRID) [PMID 22623428]; ITSN1 (IntAct) [PMID 18692052].
INPPL1 interacts with KAZN (BioGRID) [PMID 33961781]; KIF15 (BioGRID) [PMID 22863883]; KRT1 (BioGRID) [PMID 19380743]; KRT10 (BioGRID) [PMID 19380743]; KRT14 (BioGRID) [PMID 19380743]; KRT16 (BioGRID) [PMID 19380743]; KRT17 (BioGRID) [PMID 19380743]; KRT2 (BioGRID) [PMID 19380743]; KRT3 (BioGRID) [PMID 19380743]; KRT5 (BioGRID) [PMID 19380743]; KRT6B (BioGRID) [PMID 19380743]; KRT6C (BioGRID) [PMID 19380743]; KRT73 (BioGRID) [PMID 19380743]; KRT79 (BioGRID) [PMID 19380743]; KRT9 (BioGRID) [PMID 19380743]; LIFR (IntAct) [PMID 31585087]; LNCAROD (BioGRID) [PMID 36344496]; LRBA (BioGRID) [PMID 22863883]; LRRC61 (BioGRID) [PMID 33961781]; LRRK1 (BioGRID) [PMID 20697350]; LSM1 (BioGRID) [PMID 22939629]; LYAR (BioGRID) [PMID 35831314]; LYN (BioGRID) [PMID 34079125]; MAP3K13 (IntAct/BioGRID) [PMID 28514442, 33961781]; MAP4K3 (BioGRID) [PMID 32640226].
INPPL1 interacts with MAPK4 (BioGRID) [PMID 33961781]; MCCC2 (IntAct/BioGRID) [PMID 19380743]; MCM4 (BioGRID) [PMID 26344197]; MDH1 (BioGRID) [PMID 35271311]; MET (BIND/IntAct/BioGRID/HPRD) [PMID 15735664, 19713535, 24728074]; METTL3 (BioGRID) [PMID 35271311]; MILR1 (IntAct/BioGRID) [PMID 28514442, 33961781]; MLF2 (BioGRID) [PMID 22863883]; MTCH2 (BioGRID) [PMID 27684187]; MYH14 (BioGRID) [PMID 35271311]; MYZAP (BioGRID) [PMID 26186194, 28514442, 33961781]; NAA10 (BioGRID) [PMID 35271311]; NECAP2 (BioGRID) [PMID 33961781]; NME5 (BioGRID) [PMID 33961781]; NQO1 (BioGRID) [PMID 35271311]; NTRK1 (BioGRID) [PMID 25921289]; NXF1 (BioGRID) [PMID 22658674]; PCCB (IntAct/BioGRID) [PMID 19380743]; PCYT2 (IntAct/BioGRID) [PMID 26186194, 28514442, 33961781]; PEX14 (BioGRID) [PMID 34079125]; PFN1 (BioGRID) [PMID 34079125, 35271311]; PGK1 (BioGRID) [PMID 35271311]; PIK3R1 (IntAct/BioGRID) [PMID 19380743]; PIK3R2 (IntAct/BioGRID) [PMID 19380743]; PLEK2 (BioGRID) [PMID 22939629, 31498891].
INPPL1 interacts with PLIN5 (IntAct/BioGRID) [PMID 26186194, 28514442, 33961781]; POLR1D (BioGRID) [PMID 33961781]; POLR2M (IntAct/BioGRID) [PMID 26186194, 28514442, 33961781]; POP1 (BioGRID) [PMID 22863883]; PPM1A (IntAct/BioGRID) [PMID 26186194, 28514442, 33961781]; PPP4R2 (BioGRID) [PMID 22863883]; PRNP (BioGRID) [PMID 36543142]; PSME1 (BioGRID) [PMID 33961781]; PTMA (BioGRID) [PMID 35271311]; PTPN23 (BioGRID) [PMID 34761192]; RAC1 (BioGRID) [PMID 31871319]; RAN (BioGRID) [PMID 35271311]; RHOB (BioGRID) [PMID 31871319, 34079125]; RIGI (BioGRID) [PMID 32513696]; RLBP1 (BioGRID) [PMID 33961781]; RPL36 (IntAct) [PMID 31585087]; RPLP0 (BioGRID) [PMID 19380743]; RPP30 (BioGRID) [PMID 22863883]; RPS19 (BioGRID) [PMID 19380743]; RRM2 (IntAct/BioGRID) [PMID 26186194, 28514442, 33961781]; RRM2B (IntAct/BioGRID) [PMID 26186194, 28514442, 33961781]; RTL10 (BioGRID) [PMID 33961781]; SAMD4A (IntAct/BioGRID) [PMID 28514442, 33961781, 36931259]; SAMD4B (BioGRID) [PMID 29395067, 35271311]; SCIMP (BioGRID) [PMID 33961781].
INPPL1 interacts with SCYL3 (BioGRID) [PMID 33961781]; SH2B2 (BioGRID) [PMID 17620296]; SH3KBP1 (BioGRID) [PMID 17314030, 19531213]; SHC1 (IntAct/BioGRID/HPRD) [PMID 9660833, 10194451, 11349134, 19380743, 19770167]; SLC1A1 (IntAct/BioGRID) [PMID 28514442, 33961781]; SLC22A9 (IntAct/BioGRID) [PMID 28514442, 33961781]; SLC25A5 (BioGRID) [PMID 19380743]; SLC25A6 (BioGRID) [PMID 19380743]; SMAD4 (BioGRID) [PMID 31932471]; SORBS1 (IntAct/BioGRID/HPRD) [PMID 12504111]; SORBS3 (IntAct/HPRD) [PMID 16302969]; SRC (HPRD) [PMID 12235291]; STAT2 (IntAct/BioGRID) [PMID 28514442, 33961781]; STAT6 (BioGRID) [PMID 33961781]; SUMO3 (BioGRID) [PMID 33961781]; SYCE1 (BioGRID) [PMID 33961781]; TALDO1 (BioGRID) [PMID 35271311]; THRSP (BioGRID) [PMID 33961781]; TICAM1 (BioGRID) [PMID 33961781]; TMEM184B (IntAct/BioGRID) [PMID 28514442, 33961781]; TMSB10 (BioGRID) [PMID 35271311]; TMSB4X (BioGRID) [PMID 35271311]; TOP3B (BioGRID) [PMID 35748872]; TPD52L2 (IntAct/BioGRID) [PMID 28514442, 33961781]; TRIM25 (BioGRID) [PMID 29117863].
INPPL1 interacts with TRIM67 (BioGRID) [PMID 36215168]; TUBA1B (BioGRID) [PMID 19380743]; TUBB (BioGRID) [PMID 19380743]; TUBB2B (BioGRID) [PMID 19380743]; TUBB3 (BioGRID) [PMID 19380743]; TUBB4B (BioGRID) [PMID 19380743]; TUBB6 (BioGRID) [PMID 19380743]; UBASH3B (IntAct/BioGRID) [PMID 19380743]; UBC (BioGRID) [PMID 19880507]; UGDH (BioGRID) [PMID 35271311]; VASP (BioGRID) [PMID 34079125]; VCAM1 (IntAct/BioGRID) [PMID 19738201, 22623428]; VCL (BioGRID) [PMID 35271311]; VPS33A (BioGRID) [PMID 29778605]; WWOX (BioGRID) [PMID 24550385]; XK (BioGRID) [PMID 19380743]; XPO1 (BioGRID) [PMID 26673895]; YWHAH (IntAct/BioGRID) [PMID 36931259]; ZCCHC8 (BioGRID) [PMID 26344197].